Organism: Rattus norvegicus
Source: miEAA, miRWalk GO mature

microRNAs (12):
- rno-miR-133b-3p
- rno-miR-494-3p
- rno-miR-128-3p
- rno-miR-26a-5p
- rno-miR-16-5p
- rno-miR-146a-5p
- rno-miR-15b-5p
- rno-miR-378a-3p
- rno-miR-1-3p
- rno-miR-320-3p
- rno-miR-290
- rno-miR-34a-5p

microRNA set: GO0007409 axonogenesis
